Organism: Homo sapiens
Source: ChEA3, GTEx co-expression library
Content: the 300 genes whose expression follows the factor's most closely across GTEx samples

Co-expressed genes (300):
OR5M1, OR10AG1, OR10H3, MIR520G, OR4C5, LINC01720, OR7A17, SNORD114-28, OR8J1, OR11H1, OR4K14, OR4K1, OR5M10, OR10K1, MIR3160-1, OR1A2, OR4C12, OR4K2, OR4C13, OR10H4, ELOA3P, OR4C11, OR4S2, OR4A16, OR4X1,
PRAMEF1, MMP1, OR1N2, OR5M3, LINC01288, OR13H1, OR8H3, OR4K5, OR4F13P, OR5AR1, OR8H2, OR2Y1, OR1M1, OR4C3, MIR454, CXCL5, USP26, OR9K2, IFNA16, LINC01646, DPYD-AS1, MIR107, PRAMEF25, OR4S1, OR5V1,
OR4C15, GJA10, TAAR2, LINC00317, SNORD65C, LINC02505, PRR21, OR14J1, OR5K1, LINC00276, MIR520D, LINC02111, OR4Q3, OR2Z1, HNRNPCL4, OR2G3, OR5B17, OR2F2, MIR4755, OR9G1, OR10A7, OR5T2, OR2T1, USP17L22, OR1A1,
NOX3, MIR3146, OR2M3, OR6C65, OR11H2, OR10G8, IFNA17, TGM7, OR2M2, OR2J2, OR4N5, LINC02509, OR5H1, OR4A15, OR2G2, MBD3L3, OR6C1, TRIM51, OR2T4, OR10Z1, PRDM14, PRAMEF11, MIR4271, UBB, OR8K1,
OR1D2, IFNA10, OR4K15, BMP15, OR10A4, OR2J3, OR1I1, OR6C76, OR5T1, NUDT11, MTRNR2L7, OR4L1, OR10K2, MYCNUT, SLC4A1AP, LRRC70, OR5H15, OR1S2, DEFB107B, HNRNPCL1, MMP20, OR2J1, OR2M7, FAM216A, NPHP3-AS1,
MIR512-1, ASH2L, PTPRG-AS1, OR2V2, OR10S1, OR5AC2, OR2L5, OR6C75, OR14C36, OR5T3, UBE2S, OR5AP2, OR6Y1, LINC01804, MAP1S, OR4C46, OR6C3, TOMM34, HROB, OR4K17, OR13F1, METTL6, OR2M4, BTBD10, SLC35G4,
TSPYL5, OR7A10, POTEF, MIR137HG, OR5L2, MIR4739, AP2A1, SLF1, SLBP, OR5B3, OR2M5, OR4M1, AMN1, KIRREL3-AS3, PSPC1, MIR3168, OR8H1, OR5D18, LINC01903, KLHL12, OR4E2, LINC01776, MTNR1B, OR4B1, OR2AG2,
MIR4782, CDH9, DEFB128, OR5H14, MKRN2, IGF2BP1, OR4F15, LINC01247, CNGA2, SNORD41, DBF4B, UBBP4, HEMGN, ZIM3, MIR23A, KAT7, KLHL35, SLC22A16, C9orf40, GRM2, WFDC13, PAGE2B, OR51A4, TAS2R16, ERICH3,
FBXL20, SLC30A3, LINC01483, LINC01153, GSPT2, WASF1, OR4D5, EBLN1, PSMC3IP, RBMY1E, TPGS2, OR6K2, CSMD1, VCF1, OR2T7, MIR1208, BLTP3B, SRPK2, DMC1, LINC01047, RFPL4B, OR1L1, TAS2R7, HENMT1, NANOS2,
LINC01812, DEFB125, UBR7, TBPL1, SNORA70I, DDX24, FBXL18, RSPH14, FAM53C, CR1L, TRIML2, PNMA1, DNAAF11, KIF27, AUNIP, LIN28B, VPS33A, HPRT1, ALAS2, MIR1976, ANKRD42, TRIP13, OR1J1, RAE1, OR8B12,
VN1R5, OR5D16, ANKRD19P, H3-4, FIP1L1, SPDYE7P, ZNF213, SERPINA13P, SLIT1, OR13C8, OR4D9, ARMC2, CENPVL3, GOLGA6D, OR11A1, IL3, OR2L1P, ESS2, OR52L1, PPM1E, OR2AK2, SRSF12, OR4D11, MYG1, BBOF1,
KIF24, RAD9B, MRGPRX1, PPME1, PNMA8A, CREG2, SNORD115-34, LINC02287, AP1M1, NUDT10, ZWILCH, RAD51D, SENP2, CFAP92, LINC02049, HIPK4, OR6C68, FAM133A, SLU7, ADPGK-AS1, OR8U1, AHSP, SLC39A3, KLF17, PHACTR1

Transcription factor: ZNF735 (zinc finger protein 735)
